regulation of mRNA stability
Xenopus tropicalis, Gene Ontology annotations

Any process that modulates the propensity of mRNA molecules to degradation. Includes processes that both stabilize and destabilize mRNAs.

Identifier: GO:0043488
Parent terms: is a regulation of RNA stability; is a regulation of mRNA catabolic process
Child terms with annotated genes: regulation of mitochondrial mRNA stability (5); mRNA stabilization (22); mRNA destabilization (42); regulation of nuclear-transcribed mRNA catabolic process, deadenylation-dependent decay (15); regulation of 3'-UTR-mediated mRNA stabilization (2)
Aspect: biological process
Evidence codes: IBA biological aspect of ancestor; IEA electronic annotation; ISS sequence or structural similarity

Genes annotated directly (4):
- rbm24 (RNA binding motif protein 24): acts upstream of or within, ISS
- zfp36l2 (ZFP36 ring finger protein-like 2): acts upstream of or within, ISS
- zc3h14 (zinc finger CCCH-type containing 14): acts upstream of or within, IEA | involved in, IBA
- fmr1 (fragile X messenger ribonucleoprotein 1): acts upstream of or within, ISS | involved in, IBA

Genes annotated directly: acts upstream of or within, IEA (8):
- mettl16 (methyltransferase 16, RNA N6-adenosine)
- samd4a (sterile alpha motif domain containing 4A)
- samd4b (sterile alpha motif domain containing 4B)
- XB5726464 (provisional ortholog of ZFP36 ring finger protein like 1)
- zfp36 (ZFP36 ring finger protein)
- zfp36l1 (ZFP36 ring finger protein-like 1)
- zfp36l2l (ZFP36 ring finger protein like 2 like gene 1)
- zfp36l2l.2 (ZFP36 ring finger protein like 2 like gene 2)

Genes annotated directly: involved in, IBA (6):
- carhsp1 (calcium regulated heat stable protein 1)
- frx1l (FMR1 autosomal homolog 1)
- fxr1 (FMR1 autosomal homolog 1)
- khsrp (KH-type splicing regulatory protein)
- pum1 (pumilio RNA binding family member 1)
- pum2 (pumilio RNA binding family member 2)

Further genes annotated to more specific terms (61):
ago2, alkbh5, cirbp, cnot1, cnot2, cnot3, cnot6l, cnot7, cnot8, cpeb3, csde1, dazl, dcp1a, dcp1b, dcp2, dcps, dis3l2, dnd1, elavl1, elavl4, fastkd1, fastkd2, fastkd3, fastkd5, igf2bp3,
khnyn, larp1, larp1b, LOC100488959, LOC100496184, lsm1, meioc.2, mettl14, nucleolin, pabpc1, pabpc1l, pabpc4, pabpn1l, pan2, pan3, parn, patl1, patl2, plekhn1, rc3h1, syncrip, tbrg4, tent4b, tent5b, tent5c,
tent5d, trmt9bl, tut1, tut4, tut7, ythdf1, ythdf2, ythdf3, zc3h12a, zc3h12b, zc3h12c
